Regulon: AT3G24120 binding targets (part 3 of 3)
Species: Arabidopsis thaliana
Database: Plant Cistrome DAP-seq (O'Malley et al. 2016)
Family: G2like
Product: Homeodomain-like superfamily protein
GEO sample: GSM1925315
Assay: DAP-seq on native, methylated leaf genomic DNA
Peaks: 33768
Target rule: peak summit from 1,000 bp upstream to 200 bp downstream of the gene start

Genes with a peak near their start, continued:
SIM, AT3G54450, SPX1, SCRL25, LHCA4, AtCaN2, MIR865, AT1G31870, AT5G44283, ULP1A, PRP40C, AT4G26620, AT1G12830, AT5G42850, ENODL5, AT5G27395, AT1G49032, LCR, AT2G28430, EXPA12, AT4G25550, TBL18, AT3G58910, AT4G18820, AT3G58676,
WRKY55, CP12-2, AT4G24015, AT2G29600, TOE2, AT5G63940, ASP1, AT4G19050, AT5G17250, CDC48B, AT3G29635, AT1G04300, AT5G26280, UMAMIT4, YAB2, AT5G67340, AT3G56160, FC1, AT4G22000, mtACP2, AT1G48390, AT2G30925, AT5G16470, AT2G28780, AT4G17830,
AT4G39880, SIGE, CYP705A22, AT2G24580, TRP1, AT3G30820, AT4G32475, ATL4, AT4G18823, AT1G14205, PRS2, AT3G12350, AT5G17930, AT4G20980, AT1G34060, AT5G14390, LAX2, AT5G38344, FUS3, AT3G26430, AT2G39790, PAP20, UTr7, AT1G21590, AT1G64100,
AT1G31400, AT3G01890, TOC132, PPC1, SRF3, NAGS1, AtIPCS3, AT2G41870, AT5G24260, RLP1, AT4G33730, ASD1, ALIS1, AT5G48430, RABB1a, AT3G07790, AT5G49060, AT1G64620, AT3G62080, SDP6, AT3G46901, SAUR68, RRP4, AT5G04050, AT5G14700,
AT1G16810, AT1G14300, MFDX1, PYL3, SAUR15, AT5G09540, AT5G03250, AT4G28030, AT1G22630, AT1G15405, SIR, MAC5A, TIM23-2, AT4G24860, AT5G63690, GAUT13, AT5G06580, AT4G17390, AAP6, AT5G52450, HYP1, AT3G15585, AGL99, AT5G59050, AT2G34530,
LLG2, GLR2.1, AT4G24204, AT3G50520, AT3G49550, AT1G70030, ACHT2, PSK4, AT5G19350, AT5G07322, AT3G56430, ARFA1F, AT1G66310, MYB51, ASHH3, NPY4, NF-YC9, ACHT4, AT1G75570, AT5G02910, AT5G62730, DIT2.1, AT3G23900, AT3G57360, AAE15,
AT1G31950, PHT1;3, AT1G16770, MYB122, AGL28, AT4G24590, AT4G12940, PPa2, AT1G54300, AT5G26730, AT1G33415, AT5G43720, AT5G03204, AT3G20490, SYP23, AT5G39030, AT1G79970, AT2G35765, AMY1, AT5G41110, AT3G53740, AT1G07070, AT4G00320, TRA2, AT4G09360,
AT5G44286, AT1G05520, TUB4, AT1G61700, AT3G54440, TCP4, AOC1, AT3G14710, AT2G23390, ENODL11, AT4G23760, SDG11, AT3G51120, REM1, PAP17, AT1G16870, AT1G73400, AT2G38740, AT5G10970, PTP1, AACT1, AT5G41860, AT2G36670, ET2, RGL2,
CYP78A10, AT3G25570, AT4G10050, AT3G55080, CPK5, AT4G19720, TCP5, AT3G56830, AT1G01471, AT5G22210, AT5G44330, SKU5, KUP3, AT3G20380, AT3G62110, AT5G03560, AT5G15480, AT1G11480, PHYB, MUB2, AT2G45412, AT2G35310, CRF11, RCAR1, AT1G04501,
LAC6, AT5G16610, AT1G62886, NUDT16, G3Pp5, TAFII59, AT4G36790, AT5G46680, AT3G03626, CPK6, AT1G16680, AT3G52690, AT3G23950, AT2G21550, LOG1, AT5G18380, MLO2, AT3G03920, BCB, AT2G31035, PnsB5, AT1G22000, AT5G04080, SFGH, AT3G56350,
AT4G32265, IGPD, AT5G63065, AT1G27330, ATMYC1, XID, LAC14, AT2G13660, AT2G17340, UMAMIT38, AT1G30690, SKS1, ATS2, LOG2, AT4G12545, AT1G49210, AT5G03000, AT1G77460, AT2G36550, FIP2, NAC032, LACS1, AT3G01980, DRD1, AT4G05230,
ABCG14, AT1G29540, AT5G38490, FLA12, AT2G42980, AT3G44150, SPP1, AT4G15165, DELTA-OAT, AT1G12938, AT2G33000, AT5G64710, AT5G58370, EXPA14, AT1G67460, AT5G19800, AT3G25750, AT1G12650, AT5G26840, AT3G61390, AT2G29590, AT5G58400, AT1G29120, SCL28, AT4G07965,
AT5G22794, AT1G33970, AT1G13920, WIP1, CA2, AT2G27980, AT5G56452, AT3G28520, DIN2, AT5G44520, BFT, GulLO5, AT4G27700, PHYC, AT1G75800, AT4G14520, AT5G02520, MYB96, EMP1, AT2G17190, ARI5, AT3G20920, ATK3, MSH7, AT5G16950,
SR1, AT5G35430, AT1G30473, AT3G02190, ABCC1, AT5G15120, AT4G16630, AT5G04380, MIOX5, AT1G61540, AT3G44090, NIT1, AT1G45230, AT5G66567, AT3G28850, AT5G26731, AT1G28640, AT5G18540, AT5G21910, AT5G01440, PQL3, AT5G02811, AT1G75290, EB1B, MIR162a,
AT5G50010, AT1G45403, AT5G02590, AT2G23790, AT2G20410, AT1G78930, AT4G31110, DNF, AT4G11745, AT1G48900, AT4G39360, AT3G57480, AT3G49960, AT4G12670, AT2G16016, SAMDC, AT5G54990, AT1G09400, NF-YB12, AT5G65274, AT5G41660, AT2G01790, AT3G13010, AT4G38930, AT2G41620,
AT3G01327, NAC077, TBL45, AT4G16380, TIP1;3, AT1G09410, AT2G41480, ASIL1, IQD18, RSW10, AT4G09649, AT3G23870, AT2G04410, RALFL31, AT5G07580, MT3, ATL4H, NUDT7, AT1G80380, WNK7, HSF3, AT3G60690, PSL4, YKT61, AT1G77855,
AT5G42770, AT3G13223, AT1G23460, AT2G04170, CHX6A, AT1G52695, ckl12, AT1G29030, AT2G14290, AT1G23670, AT5G09910, DOR, AT4G31470, COBL8, AT5G66568, DEG9, AT3G05905, AT5G53150, AT3G09620, AT4G37090, AT5G03050, AT1G48650, AT3G21360, AT5G44720, MYBC1,
AT5G62130, AT1G69572, AT3G21600, EMB2773, JMJD5, QSOX2, WNK5, AT2G36571, AT3G53220, AT1G09290, MSP2, AT4G38250, AT5G47435, SCPL49, ISA1, CCB4, AT3G07530, AT5G01120, AT1G10385, AMR1, AT4G17850, AT5G42450, AT5G55640, AT4G18815, AT5G10780,
RPL3P, AT5G16090, AT5G35870, AT5G18730, TRO, VHA-A2, AT5G09430, AT1G24420, NRPA1, AT1G76290, AT2G04045, AT1G02830, LCAT3, AT2G25169, AT1G19110, SPS2F, HAM1, AT3G26612, HHP4, AT3G53010, AT1G11040, OTP82, TAFII21, AT3G22980, AT2G37420,
AT2G45406, ATHXK4, AT5G27967, HS1, SNOR30, AT2G02023, AT3G54470, CYCD6;1, AT1G74780, AT1G65230, AT5G59100, AT2G43450, AT3G18300, CRY1, AT3G18960, MAP70-3, AT5G58390, AT2G21250, AT4G05091, AT1G63750, FD, PHP, AT5G51160, AT1G34360, NUP1,
AT4G15470, AT1G69330, TIN1, AT5G60080, AT1G12490, AT1G50880, AT3G21620, PIN8, AT3G15490, GRP2B, AT4G10730, AT1G60900, AT5G13090, AT4G29905, AT5G06890, PIN4, AT5G18755, AT1G49230, ACA4, AT5G19729, AT4G30770, HAP13, AT1G55205, AT1G22065, AT5G14520,
AT5G34882, ATOBGM, GLN1;4, AT4G36530, AT1G55660, CCT2, AT2G43740, AT3G19085, AT5G53045, ZAT7, Tic20-V, AT1G64830, AT2G45610, AT2G35859, AT1G11500, sks8, BAM5, NP2, AUF2, AT5G25430, AT3G19850, AT2G30530, BPG2, AT3G26539, PBP1,
BZO2H1, AT5G54148, PIP5K6, FKBP15-1, AT1G11330, AT5G39490, AT2G47010, AT5G39970, AT3G52110, VIT1, LTA3, AT1G70780, ISA3, AT4G09490, AT4G34770, AT2G05410, RACK1B_AT, AT1G17360, AT1G73460, AT1G80750, AT2G24670, AT5G16300, AT1G28327, AIRP2, AT5G20885,
AT1G29785, AT4G36791, AT4G18500, AT3G14700, AT3G21295, AT2G20723, AT2G19060, AT3G03270, AT1G20225, AT5G66440, AT2G41770, ORP3C, AT3G21130, HMT2, AT4G17720, AGC1.5, AT3G57020, AT4G12065, RGS1, RALFL33, AT1G54650, AT4G15050, YUC9, AT5G56530, SDG29,
PGL2, OEP37, HAP2, AT1G07705, SEC5B, FMO, AT5G38730, DIC3, SHL1, AT1G34095, PRL, AT4G14272, MS2, MIR837, RBCS1A, FLA9, GPCR, AT1G80320, PROPEP3, AT1G66930, SUS2, RAP74, AT5G57400, AT1G32880, AT5G23850,
MENG, AT5G51880, AT1G07440, AT3G16510, AT1G28280, AT5G60400, AT3G20300, YSL1, AT2G44770, AMT1;4, AT3G20850, EER4, AT1G10180, AT5G48760, AVA-P1, AT3G14030, AT5G44260, HMA2, AT3G05170, SIRANBP, AT4G03130, AT5G11290, AT5G08250, AT4G39361, AT1G34420,
AT3G55252, AT1G04890, AT5G08570, AT1G63640, AT5G14710, AT1G49170, CYCB2;2, ADK, AT3G12775, DSK2, AT3G18930, AT3G57157, AT1G56085, CYP96A14P, AT4G26555, UMAMIT10, AT2G24600, AT4G04690, LIP2, YUC5, PDF2, AT3G46630, AT4G36032, STE1, TBL6,
AT1G14640, AT5G38790, AT5G46440, AT3G49740, AT5G16810, AT2G17880, AT2G21340, AT1G24430, AT2G42470, AT3G05500, AT3G19230, MIR166d, AT5G02440, RPS4, MIR169m, AT2G45010, AT3G16760, AT3G26010, AOX1A, ATCHX1, AT5G61520, AT5G66817, NRP2, SCL33, AT5G13720,
AT4G38200, AT1G56385, CYP718, AT5G09570, ENO1, AT2G20690, AT1G68040, AT3G56210, EIF4B1, BSH, AT1G13050, AT1G31080, AT5G53930, RWA2, AT3G13680, PIL5, AT1G23880, AT1G16515, SIB1, AT3G24490, BIG, CYP705A6, AT4G25320, AT1G20040, PSBP-2,
AT5G04120, PAO1, AT5G64400, MIR160c, CIPK19, PKS1, AT5G51000, GRIK1, ALKBH2, UBC29, YSL3, PLDEPSILON, AT2G43760, FY, AT1G59850, MEF18, MYB83, PREP2, MIR829, AT3G50022, DYT1, AT1G67620, CYSA, AT1G10380, HAP8,
AT3G28490, AT1G53770, BIP2, RPA, AT4G19570, AT2G17723, OASC, AT3G11510, AT2G18940, WNK4, UCH3, AT3G13120, AT2G38410, PEPKR1, TED7, AT3G14170, SDH4, AT1G10585, AT1G27070, AT4G15650, AT5G39230, MAPKKK14, AT3G53611, AT1G78420, KNAT1,
AT5G49130, AT1G13570, PLA2-GAMMA, RLP36, MAPKKK13, AT3G01240, AT5G28920, TTL1, AT3G51075, AT3G49340, AT3G10912, SOX, AT3G10820, AT5G43950, PHYE, AT3G29720, AT5G44970, KEA2, ATN, AT3G03000, AT1G49020, AT5G66985, AT4G27530, IAA33, AT4G37685,
AT1G03320, AT4G30020, TOP3A, AT3G50835, DIN10, AT2G40500, CMT2, AT1G52130, AT3G52330, AT3G08880, AT4G20330, NRPB8A, RAPTOR2, TUB2, KUP9, AHP4, AT5G49850, bZIP75, AT1G64563, AT5G45620, UBP4, AT3G27100, AT5G58950, AT3G30769, AT1G53541,
CDI, AT4G39630, AT1G47330, AT5G42490, AT2G04280, LAS, AT4G04360, AT3G23860, FLU, AT1G07040, AT5G41190, AT2G01275, AT5G63135, AT5G10695, AT5G64572, ATHSRP54A, AT3G13310, AT1G77280, AT4G32350, HMGB4, ATCRT1, AT2G23672, AT4G05590, AT5G09240, AT1G06990,
AT2G20110, ATBCAT-5, AT4G10400, ACX3, AT5G48835, ARP5, CSLD6, AT2G44670, AT5G66940, AT3G28420, AT1G01810, AT3G24068, AT3G24830, USP, AT1G23770, AT1G52100, AT5G40910, AT4G02210, AT5G28420, BCAT-2, CAT6, SNL6, AGP20, NDB4, CLE7,
CSDP1, HEXO2, AAR3, ABCG33, AT5G15175, AT3G25573, SEC61 BETA, AT1G78260, AT1G03020, PGM3, AT3G49551, AT3G02930, AT3G16780, AT1G54880, AT5G25170, LBD2, PERK8, AT1G77220, AT1G58025, RNS2, AT3G54160, AT3G15536, AT2G07362, SYD, AT5G59945,
SPL11, WTF1, CNGC18, AT1G58235, PBD2, VDAC1, PP2-A14, NFU5, AT3G02560, AG, TRI, AT1G55230, CPK26, AT1G14250, GATA14, ATA20, DSEL, AT2G19050, AT1G21150, AT1G77885, BEN1, AT5G08075, FRS4, PUB4, AT2G29620,
AT5G64160, E2F3, AT1G08760, FdC2, AT5G22610, UBC20, WIN2, AT5G50270, AT2G27460, AT1G77620, ARAC1, UK/UPRT1, FRL2, AT5G52552, AT4G22030, AT3G03170, AT5G11425, IREG2, AT5G05670, UGT84A3, AT5G15110, SHA1, AT5G63710, DHNAT1, AR192,
RABA5b, BOR1, AT5G26060, TRB2, AT2G37810, FAMT, AT5G01940, AT2G48100, AT2G28020, TRANS11, AT4G16835, AT5G47490, AT3G55550, AT5G47050, PAP14, AT3G06150, AT1G21560, HSFA9, PDLP3, AT5G26610, AT2G23910, AT1G75560, CYS1, AT3G47200, AT2G16250,
AT3G51930, AT1G67855, AT5G25000, AT3G27140, AT3G17370, CCH, AT4G19890, ATUBC2-1, AT5G43450, CPK16, AT5G50880, ABCA7, NRPC1, LEW1, AT1G62421, GSTU14, CSD3, LAG13, AT2G34320, RL5, AT4G37700, LOG8, AT2G44030, TRM34, NodGS,
LEC2, AT2G38180, AT3G07500, ACR10, UMAMIT9, AT4G29250, AT1G34392, AT2G43139, EXPA2, AT1G62130, AT5G46650, AT3G01331, AGL6, TET2, AT5G37280, XRCC2, AT5G46450, AT5G37960, AT3G50210, AT3G27400, AT1G13630, AT1G17030, AT5G12280, RPA32B, AT3G61790,
AT3G59210, AT1G34630, IQD19, AT1G80555, AT5G62560, MIR398a, AT5G03370, AT2G23060, SNL3, MBD3, AT2G28410, RABA3, AT4G27240, AT5G44320, GPX2, AT2G42770, AT2G22580, AT3G43400, AT2G45850, AT2G44580, AT5G49390, AT3G09500, EMB2083, AT5G26090, AT2G34580,
AT5G38920, FDM5, LYM3, AT3G41761, AT4G36580, ITPK4, AT5G38720, AT4G11985, AT1G16700, GLB3, AT1G72110, AT1G63100, AT3G10680, RABA1b, AT5G44050, AT5G15725, AT3G15800, AT5G03900, AT1G60360, ZIP8, AT3G15070, AT3G01430, PPC3, CYP79C1, AT3G03580,
AT5G37270, AT1G76450, EIF3E, AT1G77570, AT3G11780, AT5G05280, AT2G45250, AT5G42053, AT1G67270, AT5G11250, AT4G18970, AT1G52350, CYCP4;3, AT5G53750, AT1G14450, TIF3B1, RFO1, cpHsc70-2, AT5G38160, COR314-TM2, SP1L4, RID2, COL3, AT3G16930, POK,
AT3G62245, AT1G53690, AT1G24130, CYP79C2, AT3G50910, AT3G45851, AT5G35631, AT1G16210, ARF16, AT1G33880, AT3G12510, AT1G29740, AT1G35400, AGL105, RAP2.2, AT1G76230, AT5G27110, AT4G03260, CRCK1, IQD26, AT1G45234, AT3G47850, AT2G24650, AT1G55200, AT3G15690,
AT5G35940, AT1G52530, AT5G53770, AT1G23830, AT2G40390, AT1G69910, AT4G14260, AT5G17073, AT5G37290, BZIP60, AT3G08990, AT4G11870, FLS3, AT2G23321, NGA3, AT5G17140, RNS1, SNL5, AT1G08400, AT3G23370, AT1G27350, CALS5, AT4G25845, AT3G25840, AT5G48775,
HSFB4, RLK1, ULT2, AT2G47610, AT2G38450, AT2G19572, RR20, UGT71C2, DEG15, AT5G08500, TPR14, AT2G43600, AT3G16990, GAMMA CAL2, GLR3.3, AT4G32700, HAT2, AT2G21440, AT1G54020, RLP4, AT3G44755, FLA1, RUG2, PRS, AT3G14670,
AT2G33160, SCI1, AT5G63130, AT1G05020, UBC36, AT4G33140, IMPA-5, SmD3, EMB3141, AT5G02980, DPMS3, AT4G34272, AT5G38030, AT1G61240, UCNL, AT1G69420, AT1G06900, AT4G28088, AT4G17612, APX1, AT2G30990, AT1G77770, GSTU20, AT2G36860, GB2,
AT1G66900, CYP90D1, AT1G54530, PAPS2, AT5G46140, AT1G53210, ARLA1B, LNG1, YAB5, AT3G56050, CK1, NDA1, SAR1B, HD2B, SCAR2, AT1G79980, MGT6, CYP51G1, AT3G13820, AT1G07940, AT1G14910, AT3G52870, AT1G77960, PERK7, ZFHD1,
AT5G17340, AT1G78730, AT5G35950, AT4G17620, AT2G30600, TOM20-3, AT5G08420, AT1G08530, AT5G40270, APR1, AT1G14200, AT5G03030, AT2G43255, TI2, AT1G18170, AT2G27480, AT3G45820, AT5G36228, AT5G40847, ROL5, AT3G05300, AT2G41360, AT5G35640, AT1G23610, AT3G09975,
WRKY53, PHYD, MLH1, AT2G32430, AT3G04330, PME3, AT1G68160, AT4G22940, AT3G59670, AT1G44990, AT5G06670, AT5G58520, DMP7, AT1G02630, AT3G02645, TPX2, ZFP5, NF-YB3, AT3G49725, AT5G36980, AT1G33910, AT3G29310, AT4G33720, AT3G02080, AT1G50140,
GRP19, TPK4, AT5G57885, AT4G01355, ELF4-L4, AT1G37113, AT2G35920, UCC3, AT2G28770, TRM9, AT3G49060, AT3G12390, AT1G17160, KASI, AT5G23903, ZIP2, AT3G10815, UBQ1, DGD2, AT2G40650, KINESIN-13A, RFI2, AT1G28690, AT2G18196, AT3G28960,
AT2G38010, WEE1, LD, AGL97, GATL10, AT5G37420, AT4G38840, JMT, AT1G07380, AT1G47278, AT1G22885, HTA11, AT1G78990, ALL1, TPS2, AT5G07380, XIG, LFY, AT1G48780, AT5G12100, AT5G23750, WLIM2b, BSM, CTL2, AT2G04395,
AT1G33530, AT1G35780, AT1G11050, AT1G72175, PRK6, RKD5, AT5G01030, CDF1, AT2G42885, AT5G40530, BAG4, AT2G19582, MIR861, EIF2 ALPHA, BBX29, SGP1, AT2G19220, AT2G02061, ANNAT1, AT5G04670, AT2G01422, AT4G35410, AT1G57690, AT4G23895, AT2G31090,
AT2G33940, CML42, BRD4, AT4G05170, AT3G45555, AT1G05430, MC9, BDG1, AT1G80290, CBL7, AT3G22540, FAH1, AT1G51055, bHLH121, ENODL2, AT2G39600, AT1G55770, HB40, AT1G67792, AT5G43455, AT4G19060, GRF10, AT1G54380, AMP1, AT1G11785,
AT5G56120, GUS2, AT1G78520, AT5G39430, AT5G40320, AT1G77122, RST1, AT4G29890, CYP71B36, MCM8, AT1G11765, AT2G25610, AT1G57565, AT2G25500, AT4G30740, AT5G05365, AT4G34170, AT4G10130, AT5G44300, AT5G41430, AT1G72950, ATG3, AT1G45332, AT2G46495, PRMT1A,
AT5G48050, AT3G56590, AT3G58580, MEB2, ABO1, AT1G24090, AT2G20590, AT1G26916, MAP70-2, AT1G12423, MYB88, MUTE, DPA, PAH1, SDG21, AT4G33666, AT5G16460, DIN4, AT5G45475, AT5G51800, AT3G01580, AT4G31480, ABCC15, AT5G41850, NTRB,
FRO8, AT2G36700, AT1G04000, AT2G36690, AT2G33260, AT1G16480, AT3G09330, AT3G48490, AT3G42150, ATCES1, AT1G20690, AT1G64870, AGP2, AT1G69350, AT5G16230, AT3G18720, GATA5, BPM2, XT2, MSRB3, AT2G42760, SIP1, AT2G16595, KMS2, ADH1,
AT5G62210, AT2G03821, AT1G67623, COR413-PM2, AT3G17380, AT1G12870, UBP24, AT3G17155, RIC5, AT2G30740, MAC5B, AT3G51890, AT2G20210, AT5G26290, AT4G38980, TPS10, AT3G04550, SPP2, CKL6, TOZ, AT1G48770, AT4G10740, AT5G53451, AT2G20250, SVL3,
AT5G19095, AT2G01554, AT3G21000, AT5G57250, AT1G12290, NDB2, AT2G02030, AT1G12300, AT5G37920, AT4G30240, OPR1, CIPK1, AT5G07670, AT3G09040, GSTL2, AT5G57200, AT1G08670, LHCB5, AT3G14067, AT1G10000, AT1G61790, OPT3, AT1G78280, PGR5-LIKE A, NRPB7,
AT4G37220, AT1G56670, AT3G15358, AT3G13845, AT5G43725, AT2G43500, MRD1, AT5G45350, AT1G17545, SCRL22, AT2G31700, AT4G26005, AT2G34740, AT3G50580, AT2G29520, AT4G28650, AT1G70782, PAM1, AT5G64395, MIR173, AT3G13950, AT5G02180, AT1G64235, AT5G60335, ECT7,
AT5G11620, SUS6, PAL4, AT5G01590, AT1G64850, GAD5, AT1G18820, TTA1, AT1G80960, FBP, NSP1, AT1G36320, AT5G06400, UGT84B2, MIR860, emb2410, NET4B, CRTISO, ALIS5, AT1G55140, BGAL12, QKY, AT5G62840, AT5G52680, AT5G60430,
GATB, AT2G38304, AT3G61410, AT1G64500, AT5G49640, AT3G47980, STM, CYP91A2, AT3G02650, AT1G42440, AT5G46915, AT3G19910, AT2G26690, AT1G63340, AT4G31520, AT5G26622, AT4G08967, AT1G13970, SRT2, AT2G27390, AT4G14165, ALDH5F1, AT4G36560, AT2G27630, ZIGA4,
MIR395a, RTFL4, AT4G15680, AT1G79470, PP2A-1, BS14A, EICBP.B, AT1G67856, AT3G58240, AT3G02450, AT1G68180, OCT3, AT2G26370, NTL, AT1G03250, AT3G10035, AT5G40400, AT5G43460, AT5G38570, AT5G18190, AT5G57567, PP2-A7, AT3G05430, AT1G21790, AT1G13448,
AT5G18600, AT2G32910, AT5G02540, HTR12, CCT, AT2G44798, AT4G14226, HSP81-2, AT5G17440, AT5G44470, AT2G37890, AT4G10080, AT1G47410, AT3G29740, AT4G26730, AT5G04070, AT3G50825, AT1G65130, AT3G19780, STN8, AT4G39680, AT3G02690, AT4G02405, AT4G36600, AT1G60340,
AT1G64590, NRT1.7, TOC34, AT5G61220, AT4G20230, AT2G03180, AT3G06920, AT1G70900, AT1G63720, AT5G37690, AT1G19980, AT3G09120, AT2G19730, AT4G28330, AT5G62860, AT1G70360, CO, HUB2, AT3G51171, AT2G19910, AT1G49520, AT5G09225, AT4G37230, PHT3;1, AT3G10210,
GER3, AT5G09210, AT5G09940, AT2G01060, AT4G31760, RBL12, AT4G30940, AT3G62200, AT2G39855, PMAT1, APG12B, AT4G01865, SPL14, RECQL2, MEE25, PPX1, AT1G76940, AT4G05540, FRB1, AT1G09995, HSP93-III, ERD3, MSRB2, ASE2, AT4G29480,
MIR169k, AT3G47170, AT5G37410, AT1G72020, AT3G53580, AT4G14368, CF9, AT3G25970, AT2G23950, ATAF1, AT5G50140, AT3G15740, AT5G65900, AT5G09390, AT1G13310, AT2G44995, AGL85, AT3G10116, FEI1, GSR2, AT1G14780, emb2411, CYP705A18, AT4G32785, AT5G65660,
PTF1, GCL2, APG1, AT1G11370, GDU6, MYB1, UNE15, AT1G51110, ENT7, AT2G02026, AT3G49990, AT4G09120, AT3G44630, MGT4, IPP2, AT3G04640, MTPB1, AT5G10390, AT5G11080, CSLB02, PNM1, AGL83, AT3G09480, DCP5-L, SMZ,
AT2G35580, AT3G24820, TSF, AT5G17970, WRKY30, LCR56, SRS5, MIR418, AGD15, AT3G58380, AT3G53310, SHT, AT2G02640, AT2G42940, AT5G15390, emb2004, AT3G43623, AT1G61415, AT4G02715, PRIN2, AT4G18380, AT3G54730, PEX14, ING2, UGT78D2,
RAD54, AT3G10860, AT3G02340, AT5G56800, AT1G68650, AT4G08360, AT1G15330, AT3G13840, AT1G09660, AT2G28240, AT5G54067, AT5G01800, AT3G05220, AT4G19520, HCF153, AT4G29970, AT3G50640, AT1G04420, CSLC12, AT2G25370, SEC1A, AT4G13230, CDSP32, AT2G22650, AT5G66070,
PEX11D, AT5G38390, AT2G40800, GSTF10, AT1G31790, AT4G26180, SMP2, AT2G33320, MIR780, AT2G13273, AT1G72590, CLC-D, AT4G13060, AT3G51220, AT4G21740, AT4G10290, PRA1.F4, AT4G15160, AT3G51180, PME2, ABCC5, AT4G29490, AT1G13760, TH7, AT1G61910,
SCPL12, AT1G31300, SRF1, SPL1, MC1, LBD4, CDS5, AT1G65950, DA1, AT2G46550, AT1G30880, AT1G60570, AT4G16060, AT1G12990, AT1G67680, AT5G10070, AT1G67060, AT5G24810, AT1G66130, RPL16B, AT1G67865, AT1G04040, AT1G30240, AT3G01260, GLX2-5,
AT3G22072, AT1G70505, PLA-I{gamma}1, PRA1.B1, AT3G11810, AT1G28740, RAD23A, AT4G13110, AT1G67455, AGD6, AT4G12500, AT2G23142, AT2G24735, AT4G30500, PDIL5-3, ESK1, AT1G18773, LFR, AT1G53815, BGAL3, AT3G09505, AT4G03113, AT1G20810, AT1G26200, AT4G22250,
TAS3, AT2G34330, AT4G30830, MAB1, AT4G14403, NAP57, AT4G13968, AT1G70944, AT3G58510, AT1G74440, AT1G29600, AT5G61620, AXL, AT1G55928, AT1G02952, AT1G71850, IREG1, AAT, AT1G23410, ATX2, NGA2, LBO1, CB5-A, CHL-CPN10, EDA18,
AT4G00880, HMA1, AT2G38646, AT5G55830, AT5G62960, YSL2, AT2G22620, MEE20, U60.2F, AT1G70990, AT3G59910, AT5G05530, AT1G49640, AT5G61445, CAF1, AT3G47070, TBL22, SQS1, AT3G13020, RGP4, TMM, AT4G14270, AT1G02770, AT5G11660, PAP21,
AT2G42395, AT3G07480, AT1G36150, AT4G28010, AT2G37130, RPL, AT2G34585, HDG7, HHP2, AT3G52765, IMPL1, AT2G38600, AT2G18193, CYP96A2, XTH13, AT3G54790, LACS6, GEX1, AT3G45440, AT5G57710, AT1G19376, AT1G22970, AT1G71450, AT1G36622, AT3G10910,
EDA30, AT2G14810, AT5G64735, AT1G22403, AT1G51440, LBD42, AT5G46295, TBL7, TRM31, AT1G19490, TRM11, RUP2, AT2G01900, ACI1, AT2G31370, AT5G35320, AT1G19260, AT3G49230, AT4G36515, NRPD7, OEP16-1, AKR4C11, AT1G06340, AT4G01600, GAD2,
AT2G31862, AT2G37160, AT5G18255, MIR842, GDPD6, ELI3-1, SAUR20, AT2G36632, CRT1a, FRS12, MIR395f, AT1G50670, MIR835, AT5G42840, AT1G70430, AT4G22160, PP2-B7, AT5G18470, RTFL3, AT1G17930, BGAL1, AT5G11410, AT1G64540, AT3G28260, KAN3,
AT4G16650, AT1G64840, TBL21, HOL2, AT3G11690, AT1G51850, AT5G36100, AT1G32780, PLAT1, AT4G33130, AT5G22545, AT4G36640, AT5G02650, RTM3, AT5G02740, AT1G12672, AT5G23430, AT1G55460, AT4G22840, CRF4, UMAMIT26, AT5G63820, THFS, AT2G13350, AT4G25830,
AT4G26820, ACBP3, AT5G10890, AT5G60548, AT2G42690, AT3G06220, AT1G04625, NUDT17, AT5G38155, ATB' DELTA, RLP40, AT4G03610, VPS20.2, AT2G43860, AT2G17110, AT4G16400, TBL42, UBP22, U2AF35B, MIR156e, EMB2754, TBL8, AT2G04220, PUP7, AT3G04970,
PPa4, emb2735, NADP-ME2, PDAT, AT4G17740, PRORP1, AT2G40310, AT1G36095, AT2G01870, AT5G66562, AT5G46020, AT5G23680, AT2G04850, AT2G23400, GBF3, TPPH, AT3G11230, AT2G25305, NRT2.4, AT4G14120, FRD3, SQE6, LRL3, MEF8, AT1G49560,
LEJ1, AT2G43945, U2.2, AT4G03490, AT1G10650, AT1G23570, AT1G03590, iqd8, AT1G30290, DUF7, AT1G66300, AT2G42170, AT5G01210, TBL27, AT5G03995, AT2G35910, AT1G04720, UTR6, EDF3, AT5G65609, AT1G04945, AT1G09060, AT3G09310, AT3G48030, AT4G24530,
AT1G74460, RHF2A, AT1G06250, MEE53, ABCC4, AT4G39970, VDAC2, CHUP1, AT5G54340, AT2G39782, AT5G04320, AT2G01800, AT1G52315, SK32, AT5G54210, AT1G03670, AT2G20320, AT5G56670, AT2G27060, SMC2, DGS1, CHX14, CYP735A1, DUO3, MCT1,
SYP111, AT2G38780, AT3G62400, AT5G55680, AT4G05475, AT3G19800, AT3G59540, AT4G01883, AT3G01960, IMPA-2, AT5G11070, AT5G14730, AT4G12070, VIM5, AT4G34600, AT3G29130, GLIP3, PUX4, SDH7, AT2G17710, AT4G18250, pBRP2, AT1G28815, URE, LBD10,
AT3G61170, AT4G00670, RHL2, CM3, ATL8, AT1G14930, AT5G38260, AT1G78780, AT3G49520, AT5G20870, KINESIN-12B, UVI4-LIKE, AT5G09380, OTP85, AT2G16710, AT5G19340, AT5G40860, TY1, AT5G06420, AT3G54530, AT4G10540, AT4G08460, VAT1, AT5G25757, NRT2.6,
AFR, AT3G61770, AT2G19080, PLP8, PHL1, AT5G41100, AT2G30840, AT2G41120, AT4G17975, AT3G13240, UMAMIT43-psi, NFXL1, AT1G19290, AT3G61118, PHT1;1, AT2G20100, AT5G20180, AT4G20920, AT3G63040, AT5G64030, AT2G18370, AT5G41401, AT2G18330, AT1G78922, CAS1,
3xHMG-box1, MIR870, AT3G32904, UBC33, AT5G11730, AT5G50136, AT3G08740, UBP14, ABCG41, AT5G20170, AT5G63070, AT5G28190, CYP724A1, AT3G50123, CAD1, ATU2AF65A, AT3G19035, AT5G57610, EMB1873, AT5G09345, AT4G09060, AT1G01800, EDA5, AT4G15020, AT1G61165,
AT4G29390, AT3G01270, AT5G51590, ATSUV3, KNAT2, AT3G01130, AT5G47710, AT4G31240, UNE6, AT3G09160, AT5G06440, AT2G41200, AT3G22022, AT1G72480, AT5G60963, OFP16, AT1G60750, GSTZ2, AT3G49080, PPAN, AT2G28400, ROS4, NRT2.3, EIF3G1, AT2G28050,
RSZ22, IMS1, AT5G44705, cPT9, SCA3, MRL7-L, ATH9, AT1G02810, AT1G10120, EMB2261, HB-7, AT4G25610, VPS15, AT1G21670, AT5G47210, AT3G23360, AT3G25120, YUC1, AT5G50290, AT3G04180, PHR1, AT1G75650, NUDX23, LEA18, MYB120,
AT3G13670, CPSF160, AT2G20400, MGL, AT3G09080, AT4G37180, ALPHA-SNAP1, AT1G21738, FSD3, AtLEA4-1, CKX1, PP2A-2, ILP1, ECS1, INDH, AT3G52460, SAMC1, PHT1;9, ROPGEF8, KUP11, AT4G13580, AT5G23170, PPK1, AT2G33815, AT1G01170,
G6PD5, AT3G24020, AT5G13240, AT3G15578, AT2G41330, AT2G17050, AT1G58110, AT3G23690, GORK, VTI1B, AT2G25360, TET5, MED32, ATRER1A, emb2394, AT5G58510, AT1G08360, AT1G14220, AT1G65510, AT5G42570, AT3G60790, SAC3C, AT5G09280, CRR2, AT5G40310,
AT3G04855, AT1G33790, AT1G49450, AT2G44210, AT4G16680, AT1G68710, IPMI2, AT3G62960, AT3G17712, LOS4, LACS8, AT1G78400, FIP1[V], AT1G53040, LUL3, AT4G27850, WIH1, AT3G60075, AT5G64880, AT3G49307, CKA3, RNR1, AT2G46200, AT2G30945, JAL34,
AT1G56130, LSU3, AT1G60560, AT1G67170, AT5G49320, ROPGEF7, AT3G06610, AT1G73630, AT4G02300, UPM1, AT1G20135, AT4G37170, AT4G02465, AT1G49100, VLN2, RHS19, AT1G15190, BBX19, MIR823, ZW18, AGL75, PSS1, UGT76E11, AT4G19045, AT4G00342,
AT1G65342, AT4G09520, AT4G35380, AT5G56790, VEL3, CYP78A6, AT5G64680, AT3G53040, AT3G45580, AT3G29830, ATOEP16-2, PME31, CYP89A3, AT4G00270, AT2G25625, AT3G03020, SSL4, mSFC1, PSK2, AT3G06210, AT1G74120, AT3G32940, ERF15, AT5G01280, AT5G55040,
AT2G34355, AT1G26130, AT5G51110, AT5G44345, AT3G05425, AT4G00990, AT1G33940, AT1G08940, AT3G12180, GAPC2, IQD1, FMO GS-OX4, AT2G47550, AT1G29530, FAC19, DPB2, AT5G45480, UMAMIT11, AT4G01090, CIPK23, MIR858a, ACLB-1, AT2G40008, TPR7, AT4G34090,
HA3, XTH2, LACS7, ABC4, AT3G17230, AT5G47430, TKPR2, AT5G16880, AT4G34560, AT1G55625, XTH24, AT5G42060, AT2G11852, AT4G31660, AT1G14070, HESO1, DHS, AT5G51950, AT1G23050, AT2G44630, AT3G24750, AT5G59230, PSBO2, AT5G05795, AT5G15620,
AT1G20820, PAT2, NF-YB8, AT3G49790, AT5G53220, AT4G16660, AT2G33250, CLS, AT1G62680, GolS3, AT3G56420, AT1G33220, AT1G50110, MRU1, BRG3, AT2G24040, AT4G27660, AT3G46880, AT2G01160, AT1G22700, AT1G16840, AT2G37320, AT5G44530, MIR403, AT1G67670,
RER1B, AT4G02030, GH9B13, AT4G15670, XTH14, ATBRXL2, AT1G04960, AT1G57610, GRH1, AT2G25355, AT3G17540, AT5G03700, AT1G06120, CEN2, CYP709B1, AT1G63950, REV7, BGLU5, MIR397a, AT3G10415, MES16, LACS9, AT3G61260, ALDH22A1, RRA1,
AT5G60590, VAMP723, CSY5, MIR395d, AT2G34970, AT3G24516, STO, AT5G07710, AT1G13780, PAP28, AT2G38420, ALE1, RALF23, VDD, AT3G58590, PRA1.B4, AT4G15740, AT5G65687, AT5G04910, AT5G47790, VFB2, AT1G52191, AT5G58820, DGD1, AT3G53560,
AT1G67400, AT2G01480, AT4G03505, AT4G32130, AT5G38600, AT3G46730, AT3G18350, AT1G31410, SCL5, AT5G17610, FAB1, AT4G30490, PAHX, AT3G52990, NFD3, ASP2, PAF1, AT5G16285, AT1G28890, AT3G02620, AT3G60410, MCM9, AT1G29790, AT1G10440, AT3G54150,
PPC2, AT3G05060, AT4G39700, MSS3, WUS, CIP1, AT3G02840, PEX3, AT5G51840, LAG1, BCAT7, PTAC17, AT5G50230, RPS5B, AT3G02510, AT3G62140, AT3G56760, PP2-A1, AT2G04845, AT1G17130, AT5G55790, AT1G44760, AT3G14780, PDF1A, AT5G61540,
AT2G41225, AT5G03944, AT2G29452, NUDT12, ZIP4, AT2G43930, AT4G00350, AT1G76120, AT2G28270, AT4G01390, AT2G22400, PP2-A10, NADK2, GPP1, AT1G04500, AT3G16040, PRR9, AT5G11570, AT5G61260, SOT18, AT3G60730, RING1A, SAP, AT1G30910, ROD1,
AT3G51410, AT4G26960, AT1G75620, AT1G05894, AT1G51430, AT1G10690, AT5G13760, AT3G55930, PRA1.A3, XRCC3, CSLG2, CPB, MGE1, ERF10, AT2G29660, SBT1.3, MGT1, AT3G59845, AT4G21705, AT4G20310, AT1G09640, AT5G05750, AT4G30780, BSK6, AT1G76270,
AT5G02350, GDH1, AT1G03570, AT1G43010, AT5G10730, NPSN13, ASF1B, AT3G09032, PHOT1, BZIP28, AT3G01950, PR5K, AT1G14500, AT3G59000, ARL, AT5G55050, BETA-OHASE 2, AT1G61600, ATPMEPCRD, CDG1, AT5G20736, AT5G55580, AT4G10810, PAP11, RANGAP1,
CRD1, PSK1, CYSB, TIFY7, GUS1, AT1G48325, AT1G63310, AT2G04070, AT1G12810, AT3G46070, AT4G03220, AT5G38640, AT3G50550, ABCC14, GONST1, AT1G21380, PUP12, AT1G62350, ORC2, AT1G17780, AT3G52570, IPT3, ACR6, AT1G76530, AT3G04830,
AT5G48460, AT5G17470, SAD2, AT5G51630, CalS7, NF-YB10, AGT2, UMAMIT17, AT4G27875, AT1G76440, AT4G19480, AT1G51080, AT5G09890, AT4G14170, AT4G31460, AHP3, AT2G30720, ATCS, AT3G44400, AT4G13780, UGT84A1, AT4G18282, AT5G12360, AT3G50570, AT5G08315,
AT5G49690, AT4G25160, TOC33, IDL4, ORP4C, YSL7, AT2G37035, AT2G34123, BLH3, RecQl3, AT4G28340, FMN/FHY, CYCP4;2, AT3G12590, AT4G12090, AT2G40004, TCP-1, AT3G03610, Cand6, TAF4B, AT1G17350, CRK31, AT1G21395, AT5G23650, PEX7,
AT3G04760, AT3G26490, AT3G51140, CXE16, AT1G76630, ATG10, PFA-DSP4, AT4G09940, RPS2, AT5G54010, AT2G20970, AT2G32885, GDC1, AT3G28243, AT1G80120, PRXQ, AT5G18700, SPPL2, AT1G23640, scpl29, AT1G22067, AT4G28480, AT5G64830, ATR, AT3G58180,
ATK4, ATL2, AT3G49140, RSL4, AT4G34950, PK3, AT5G09672, CBL1, PNP-A, AT1G75530, UNE10, AT5G12970, AT1G63206, AT3G05935, AT4G40045, AT3G04040, PAP24, AT4G03600, AT4G10507, MIR158a, AT3G01313, AT5G65850, AT5G06450, AT3G03890, ECA2,
AT5G54100, AT5G39865, AT1G08750, BT5, Tic62, AT1G69710, AT2G47560, SPP, AT1G68430, CRK25, AT1G06710, CYCB2;4, TRIP-1, ARL2, ABA2, ERF104, AT2G19880, CPR1, AT3G25233, AT1G28530, MLO14, U6acat, UPS2, AT1G77910, AT3G53600,
AT3G19000, VPS9B, AT2G04050, AT4G12600, AT5G23470, Mfl1, AT3G12730, PRP2, AT1G76280, VPS26B, AT3G52760, AT3G13160, AT3G09870, AT4G04972, AT3G46990, GLU2, AT5G48550, AT3G18190, AT1G49800, PEPR1, AT1G70949, AMT2, TEJ, AT5G66970, AT5G59410,
AT1G02110, AT3G14981, AT3G03070, CSN5B, TERT, AT5G19150, MED21, EDA8, UMAMIT33, AT3G05570, AT1G20570, FLP1, ANN5, AT1G55220, AT2G37980, AT4G19460, AT5G39240, PSRP5, TBL4, AT1G27385, AT1G11905, AT2G43160, AT5G66820, RALFL5, AT1G75163,
AT3G52060, AT5G12960, AT1G72600, APT5, CKA1, AT5G23665, AT5G24450, AT2G37050, ARF3, HAT22, AT1G52700, AT3G52320, AT1G78265, AT2G11462, RIN2, CYP77A6, ATOZI1, AT3G50020, XRN3, SC35, JAG, AT3G49900, SPS1F, AT1G17600, AT4G38500,
AT1G66553, RAB11c, AT5G25300, AT1G09230, AT3G47380, AT1G54950, AT4G30310, AT2G29930, LCR68, WAKL5, NTH2, AT1G74330, MIR419, AT1G72510, SEN1, RIN1, MIF1, GRP4, AT2G37478, AT4G01570, AT4G00525, EIL2, AT2G37780, AT1G19060, AT5G61970,
FBP7, PRXR1, AT1G28930, AT3G62940, PCK1, PLA2-BETA
